Gene set: mrna 3'-end processing
Species: Homo sapiens
Database: Harmonizome dataset GO Biological Process Annotations 2015
Description: Any process involved in forming the mature 3' end of an mRNA molecule. (Gene Ontology, GO_0031124)
Link: http://amigo.geneontology.org/amigo/term/GO:0031124
Set type: biological process

Genes (84):
- ZC3H3 (zinc finger CCCH-type containing 3)
- NCBP2 (nuclear cap binding protein subunit 2)
- SNRPF (small nuclear ribonucleoprotein polypeptide F)
- CPSF2 (cleavage and polyadenylation specific factor 2)
- WDR33 (WD repeat domain 33)
- EIF4A1 (eukaryotic translation initiation factor 4A1)
- APP (amyloid beta precursor protein)
- CDC73 (cell division cycle 73)
- LSM11 (LSM11, U7 small nuclear RNA associated)
- CNOT9 (CCR4-NOT transcription complex subunit 9)
- MTPAP (mitochondrial poly(A) polymerase)
- TUT1 (terminal uridylyl transferase 1, U6 snRNA-specific)
- CPSF1 (cleavage and polyadenylation specific factor 1)
- EIF4E (eukaryotic translation initiation factor 4E)
- SNRPB (small nuclear ribonucleoprotein polypeptides B and B1)
- CDC40 (cell division cycle 40)
- CPSF3 (cleavage and polyadenylation specific factor 3)
- CLP1 (cleavage factor polyribonucleotide kinase subunit 1)
- AHCYL1 (adenosylhomocysteinase like 1)
- EIF4A3 (eukaryotic translation initiation factor 4A3)
- APLP1 (amyloid beta precursor like protein 1)
- EIF4G1 (eukaryotic translation initiation factor 4 gamma 1)
- CNOT2 (CCR4-NOT transcription complex subunit 2)
- SRSF2 (serine and arginine rich splicing factor 2)
- CNOT12 (CCR4-NOT transcription complex subunit 12)
- CNOT11 (CCR4-NOT transcription complex subunit 11)
- PAPOLG (poly(A) polymerase gamma)
- SYMPK (symplekin scaffold protein)
- PAF1 (PAF1 component of Paf1/RNA polymerase II complex)
- SRSF9 (serine and arginine rich splicing factor 9)
- SNRPE (small nuclear ribonucleoprotein polypeptide E)
- EIF4A2 (eukaryotic translation initiation factor 4A2)
- PABPC1L (poly(A) binding protein cytoplasmic 1 like)
- CNOT4 (CCR4-NOT transcription complex subunit 4)
- SNRPG (small nuclear ribonucleoprotein polypeptide G)
- ZNF473 (zinc finger protein 473)
- LEO1 (LEO1 component of Paf1/RNA polymerase II complex)
- CNOT6L (CCR4-NOT transcription complex subunit 6 like)
- NCBP1 (nuclear cap binding protein subunit 1)
- SRSF6 (serine and arginine rich splicing factor 6)
- CNOT1 (CCR4-NOT transcription complex subunit 1)
- CNOT8 (CCR4-NOT transcription complex subunit 8)
- SRSF5 (serine and arginine rich splicing factor 5)
- PNPT1 (polyribonucleotide nucleotidyltransferase 1)
- U2AF2 (U2 small nuclear RNA auxiliary factor 2)
- CPSF7 (cleavage and polyadenylation specific factor 7)
- DHX38 (DEAH-box helicase 38)
- CPSF6 (cleavage and polyadenylation specific factor 6)
- SRSF3 (serine and arginine rich splicing factor 3)
- LSM10 (LSM10, U7 small nuclear RNA associated)
- UPF3B (UPF3B regulator of nonsense mediated mRNA decay)
- CNOT6 (CCR4-NOT transcription complex subunit 6)
- PAN3 (poly(A) specific ribonuclease subunit PAN3)
- MLH1 (mutL homolog 1)
- PARN (poly(A)-specific ribonuclease)
- CNOT3 (CCR4-NOT transcription complex subunit 3)
- PCF11 (PCF11 cleavage and polyadenylation factor subunit)
- PAIP1 (poly(A) binding protein interacting protein 1)
- CNOT7 (CCR4-NOT transcription complex subunit 7)
- CSTF3 (cleavage stimulation factor subunit 3)
- CSTF2 (cleavage stimulation factor subunit 2)
- MAGOH (mago homolog, exon junction complex subunit)
- EIF4B (eukaryotic translation initiation factor 4B)
- SLBP (stem-loop histone mRNA binding protein)
- ALYREF (Aly/REF export factor)
- CSTF1 (cleavage stimulation factor subunit 1)
- PAPOLB (poly(A) polymerase beta)
- SRSF7 (serine and arginine rich splicing factor 7)
- PAPOLA (poly(A) polymerase alpha)
- SRSF11 (serine and arginine rich splicing factor 11)
- PAN2 (poly(A) specific ribonuclease subunit PAN2)
- RNPS1 (RNA binding protein with serine rich domain 1)
- PABPC1 (poly(A) binding protein cytoplasmic 1)
- CNOT10 (CCR4-NOT transcription complex subunit 10)
- ZFP36 (ZFP36 zinc finger CCCH-type)
- SSU72 (SSU72 homolog, RNA polymerase II CTD phosphatase)
- RBM8A (RNA binding motif protein 8A)
- SNRPD3 (small nuclear ribonucleoprotein D3 polypeptide)
- PABPN1 (poly(A) binding protein nuclear 1)
- SRSF1 (serine and arginine rich splicing factor 1)
- GRSF1 (G-rich RNA sequence binding factor 1)
- NUDT21 (nudix hydrolase 21)
- SRRM1 (serine and arginine repetitive matrix 1)
- SRSF4 (serine and arginine rich splicing factor 4)
